Relations of Homo sapiens MFSD2B in curated interaction databases, through Pathway Commons

MFSD2B interacts with DDX39A (BioGRID) [PMID 32393512].